Compound: WAY-343866
Species: Homo sapiens
Database: Probes & Drugs

Targets (8):
- AMPC: biochemical pActivity 4.6
- KDM4E (lysine demethylase 4E): biochemical pActivity 4.4
- KLF5 (KLF transcription factor 5): cellular pActivity 6.25
- LMNA (lamin A/C): biochemical pActivity 4.5
- MAPT (microtubule associated protein tau): biochemical pActivity 4.8
- NOD1 (nucleotide binding oligomerization domain containing 1): biochemical pActivity 6.54
- PHKA2 (phosphorylase kinase regulatory subunit alpha 2): biochemical pActivity 4.55
- RORC (RAR related orphan receptor C): biochemical pActivity 5.3
